Organism: Homo sapiens
Source: Harmonizome dataset Klijn et al., Nat. Biotechnol., 2015 Cell Line Gene Expression Profiles
Set type: cell line
Association: gene-cell line associations by differential expression of gene across cell lines
Measurement: gene expression by RNA-seq

High expression (881):
BIRC6, GOLM2, SLC30A6, CTDSPL2, ARPP19, PNPLA8, THAP10, LOC727896, ARHGAP11A, EIF3J, EIF3J-DT, MFAP1, PDIA3, CAB39, PPM1G, UBXN4, TMX3, ATG16L1, IDS, SPG11, YIPF4, MSMO1, AP4E1, FRMD5, PDIA3P1,
CAV2, MYH16, FHIP1A, MAP2K1, PSMC2, TTC27, TSLIG3A, DARS1, MNAT1, TMEM87A, TMEM185A, SMURF1, NCBP3, UBXN2A, MMAB, CFAP69, LCLAT1, IFT22, SHC4, RASA1, GATC, NFKBIA, TIMM21, PTPN11, BMAL2,
SYPL1, LMLN, DUS4L, TCF20, SUDS3, RINT1, SNAPC5, ST7-AS2, ARPC1A, RDH11, TES, JKAMP, ST7-OT3, CEP152, FADS1, WDR76, HIF1A, ORC5, TCHP, UNG, GANAB, ARMC10, COG5, DPY30, THAP6,
CPSF4, BABAM2, MET, PSMD1, BAIAP2L1, HIF1A-AS2, TRMT61B, DMXL2, ZNF407-AS1, ST7, KCNJ5-AS1, EFCAB10, GTPBP10, FBXO15, MNS1, ITGA2, CNTF, ERAP2, SMIM30, MCM7, ASXL2, ST7-OT4, NUP37, BUD13, TUBGCP5,
CSNK1G1, CETN2, TMEM120B, DLD, SRSF9, ANKIB1, INO80C, LDAH, NSDHL, ST7-AS1, CTDP1, DAAM1, SLC25A40, PSMA6, THAP5, CATSPER2P1, PIGV, VPS29, RFC5, SLC4A1AP, ZNF609, PDAP1, PSMA3, RHOF, ALOXE3,
ZNF19, CAPZA2, ANKEF1, DYNLT2B, CPD, ATP2B1, AAGAB, LSM8, LMAN1, DNAJC2, TMEM165, PDP2, KIF24, GTF3C2-AS1, STEAP1, TNKS2-DT, NAMPT, KRIT1, HBEGF, NIPA2, CLIP1, PUS7, CLMB, KLHL2, ALKBH4,
DNAAF4, TMCC3, LOC100507424, RELCH, BABAM2-AS1, SAMTOR, WHAMMP1, ATP6V1D, RSPRY1, LITATS1, CYP51A1, ANKLE2, TRRAP, LMTK2, MVK, VPS4B, WDR43, AKAP3, PCNX4, MLKL, SPAST, SFR1, NEDD4L, EID1, CNDP2,
SELENOI, SLC41A3, WDR31, GPN1, RBKS, CYFIP1, LOC645405, SETD3, GLTP, ZNF407, DSG2, ADIPOR2, UBE3A, WHAMMP3, CENPS, ZBED5-AS1, ACAD10, TRMT5, RFWD3, GCOM1, TRPM7, STAG1, TNFAIP2, NOMO1, OSMR,
CMTR2, APLP2, RTTN, KMT5A, TMEM170A, VPS50, GNB2, CHTF8, F8, SUPT7L, B2M, SPAG1, TP53TG5, PMPCB, STEAP2, SGCE, MGST1, SEMA3A, RAB3GAP1, ADAT1, CAV1, TMEM231, ZBED8, GTF3C2, SRP54,
CBLL1, KLF10, SPDYA, RICTOR, LRCH4, CFAP43, CLOCK, UBE2N, DNAJC16, HERC2P9, SAP30L-AS1, ZNF655, DNAAF3, VPS37B, C3orf52, CENPS-CORT, TEF, ACAD8, PSME3IP1, WFDC3, GPAT3, PHAF1, GLG1, DNAH11, UBE2E3,
TCTN1, ACP7, KIAA0753, RRP7A, CCNT2-AS1, PIGX, WWP2, DOCK4, ZFP91, LSG1, IQCH, PHC1, RAB10, ZBED8L, ATP2C1, MPZL3, NUP54, SIX4, C16orf46, GLIPR1L1, ACTR10, TJP1, LPIN1, PLAUR, R3HDM1,
SERHL, PIN4P1, FAN1, SLFN5, LOC100132240, GATAD1, DNAH2, ACSL5, ARHGAP5-AS1, TMEM184C, MTMR10, ZCWPW1, XRCC6, ERO1A, IFRD1, CCDC122, CLCN3, PATL1, MSH3, POLR2J, PSMD9, TRIM56, PLB1, SH3RF1, EOLA1,
ANGPTL4, PRORP, SMAD3, FAM3C, ZBTB25, RNF111, PHLDA1, NAGS, CENPN, ATR, LOC100288181, SCYL2, GRAMD1C, MIR4263, EIF1AD, COPS6, SLC20A1, SKAP2, C18orf54, ZC3H12A, ATP2B1-AS1, STK35, TMED2, MAP2K3, POU5F1,
MIR4653, CAPS2, CRY1, DYRK4, DNAI4, LOC374443, SPACDR, ZKSCAN5, DPY19L1P1, MCM6, FGD6, TMEM67, USP10, SNX6, CDK17, NFRKB, C1GALT1C1, HSD17B7, DISP2, ZFP91-CNTF, TIPIN, TMX2-CTNND1, CCDC191, PCLAF, CTNND1,
HYPK, CATSPERZ, RLIG1, SLC25A13, NCAPD3, SRI, SNX19, VPS39, MCM4, AACS, CFB, FAM234B, SMC5, NRAV, SMG1P7, MFSD1, SPPL3, SNORD16, TSGA10, BBX, ISY1-RAB43, GABARAPL2, SOCS6, IPO8, PEX1,
THBS4, TVP23A, ULBP2, LPCAT3, COQ5, KAT5, MAP4K4, TMEM168, CLDN12, FTO-IT1, PLAU, SPICE1, ZNF394, NAA40, RPA3, ELOVL5, UBE3B, LCOR, FOXM1, OSBP, SEM1, SC5D, ATXN2, PGM1, MIR3614,
ATXN7L1, NUDT9, LEKR1, ACSS2, WDR35, DNTTIP1, MACF1, CEP19, TMEM41A, LRRIQ3, ZKSCAN1, LZIC, ATP6V1A, CEP290, ALG1L2, ZNF165, NAV3, C9orf43, P4HA1, LAMA3, IMMP2L, TNFSF13, RAD51L3-RFFL, CCZ1, SLC9A7,
TPI1, ARHGAP32, WDCP, MYH15, MMD, ANXA7, SNORD103B, PRRG2, RYK, GALNT10, AMN1, ATP6V0D1, MTRFR, MIR4658, ADGRF3, RBM48, MUC4, INVS, FDFT1, CDCP1, PRKRIP1, GBP3, MGA, PHF20L1, ZSCAN25,
LYSMD2, HPF1, DERA, KCTD5, LRBA, FIS1, DPP8, LY6G5C, MRPL33, TRIP13, AGFG2, NEDD1, C12orf43, CDCP2, GAPDH, B3GNT5, CEP83, ERRFI1, NBN, OAZ2, KNTC1, CCDC125, IFFO2, SDHAF3, SLC4A9,
CDS1, SSRP1, C10orf55, NR1D1, BANF1, LOC646626, ANAPC10, ANXA1, LSM6, ARFIP1, FBXO33, DHCR7, PPP2R3C, POLR3F, BRCA1, PPP1CB, ESPN, PDP1, FLJ42351, TNFRSF11A, ISY1, ANAPC7, CYB5A, PIK3R4, PTGR3,
MRPL36, BCAP29, PIERCE1, HSDL2, ARPC3, PSMD7, PCLO, GLT8D2, NFKBIZ, FUT8, DBF4, MARK2, UBC, CUX1, TNFSF12-TNFSF13, AK7, PAK1, BCL10, NT5E, MORN4, RFFL, SAMD9, TMOD3, MSANTD3, MDFIC,
MTERF1, AGBL5, LTA4H, ZNF22-AS1, PTCD1, POC1B, KIAA0586, HMGCR, ZCCHC2, INTS14, BUD31, HELLS, LRRC46, BTBD8, LOC100630923, NSUN3, SMDT1, CHST11, PRIM2, RAN, CEP83-DT, SENP5, OTUD6B, SQLE, NME7,
EPHB4, ERG28, SS18, KDSR, LRIF1, TCAF2, MUC12, ATP6V1H, PITHD1, SH2D3A, FAM133B, CSNK2A2, FOSL1, TAB3, ATP2A2, SDC4, MORN2, RPS26, ATP5MF-PTCD1, MED19, SRFBP1, LY6K, CDC42EP2, MEAK7, TECPR1,
SEPTIN11, MIR3605, DESI1, MT-TR, FAM13A-AS1, ZNF277, B4GALT1, P4HA2, ORAI2, SPRING1, SCD, CRYBG3, DIS3L2, LOH12CR2, FAM185A, AP1G1, ZDHHC5, ACOT11, MIR922, SLC35A5, FOSB, IFT57, SNX17, GNG3, IFT56,
ACMSD, PIGN, PCYT1A, NR2C1, RAD54B, SLC10A7, CCDC175, ARRDC3, NIPA1, VEGFA, B9D1, MOB3A, LOC286437, CYP51A1-AS1, LYN, TCP11L2, RNF10, CAST, CRPPA, GRSF1, C12orf76, UBN1, ELK3, NAA50, NPEPPS,
KIAA0825, FAM111B, POLA2, FAM151A, QTRT2, MCTP1, OSCP1, PTBP3, ARFGEF1, TMEM232, NKAPP1, KTN1, IRAK1, TMEM68, CENPA, ACP6, EPG5, EMC8, ZNF26, LOC100129534, KCTD10, MED31, MED21, HMGN2P46, FYTTD1,
SERPINB8, ETS1, CYSRT1, ACAD9, DUS2, WWTR1, FAM13A, VSIG10, STIL, LINC00997, RB1CC1, ZC3H12C, ITPRIP, TIGD4, NUBP1, MBD2, FOS, INSIG1, KCNMB4, CHEK1, ZRANB3, LRRC8A, ST14, CCDC30, RAD50,
RANGAP1, SYT15, MGC16142, RPGRIP1L, MTMR1, FGFR1OP2, TMC7, ETV6, AKAP9, CNOT1, PMCH, HPS3, COA1, ZNF143, KIAA0319L, TTLL9, ITPR3, MOSMO, CISD1, FAM111A, FANK1, ECE1, TM4SF19-DYNLT2B, SHMT1, SRPK2,
ODF2L, LOC100288846, NEK11, EFR3A, CLEC2D, CCDC91, RAB27A, OVOL3, SNORD18B, ATP5MF, KIF23, TMEM144, CORO1C, CTNNBIP1, ABHD1, OTUD4, IRAK2, NUDT21, SH3KBP1, TXNRD1, PTK2, SCAMP4, UBE2L6, CARD6, YWHAZ,
FLJ37201, SLC22A20P, NUP160, PAK2, ORAI3, ERGIC2, CD22, USP38, GIGYF2, PTPRJ, G3BP2, USP54, SLC25A3, NAE1, TBCCD1, H2AJ, MKNK1-AS1, PANK2, TXNL1, MIR4709, NOXRED1, CCNB2, MBTPS1, IL15, IFT38,
CENPH, ATAD2, PGK1, ERLIN1, MLYCD, CENPU, CPSF7, PRIMPOL, SLC16A13, EHBP1L1, PXN, LUZP1, EXT2, NPHP1, DAGLA, NAPEPLD, MAST4, LOC100130547, ABLIM3, PRDM10, WWP1, PFN4, TRAFD1, TTC12, POLD3,
ATL3, SOD2, LEO1, SLC7A6OS, SEMA7A, ELOC, MKNK1, BET1, TMTC3, STARD4, TMEM254-AS1, PHKA1, DPCD, POLR3B, HPRT1, PAFAH1B2, SLX4IP, ZNF367, EEPD1, MEPCE, ELOVL7, BMP2K, CAPRIN2, NFE2L3, COPS5,
DPYD, VEZT, BAZ1A, SPAG4, TMEM87B, EAPP, MPHOSPH6, H4C16, TASP1, CDH1, PIGB, LACTB2, NIP7, RMC1, NPC1, TEX9, RAC1, PRDM4, LPCAT1, HNRNPUL2, FER1L4, SMC5-DT, CCSER2, CDC6, THYN1,
MIR4700, CCDC71L, CDCA3, ARL6, MED30, PTPN12, VAMP7, C2CD3, EMP1, SF3B6, CXCR5, ZNF280D, MECOM, GALNT12, SCARF1, IST1, NRBP1, PLOD2, TMC5, TRIP4, BPNT2, NLK, CRYBG1, SGMS1, MAPK13,
ENOX2, DHFR, LIPH, RBBP8, TEAD2, FLJ23867, TRMT2B, AP1S1, C12orf60, MAPK14, SLC12A7, COTL1, SDHAF2, CDK6, SPATA31H1, PUM2, TMEM245, EPS8, DDX47, LYRM1, PDK3, SLC7A6, NPC2, KIF27, LOC100131262,
LOC728730, KLHL3, GSDMA, HBP1, RPH3AL, CGNL1

Low expression (698):
SBF1, NDUFA13, DDA1, BORCS8, C19orf53, BORCS8-MEF2B, USE1, DENND6B, CFAP97, FBXL12, TMEM160, NADK, WASHC1, LOC93622, SEMA6C, AUP1, SDHA, TMEM161A, LYSMD1, IL17RA, ATP13A1, NDUFS2, MRPL34, PNPLA7, UBL5,
ZNF564, PSMB4, BABAM1, RFXANK, SUGP1, GTPBP3, NOP53, PDCD6, LOC729603, TMEM115, PLXNB2, AHRR, NR2C2AP, EXOC3, SLC35A4, NAALAD2, YJU2B, PIN1, MAU2, CHRNB2, MIR4292, LOC100128416, GNB1, ZNF317, CCDC127,
ANTKMT, LOC100506679, PGLS, MIR621, SNORD78, ACADSB, SNORD24, DCTN1-AS1, POLM, NEK3, TMEM177, LTB4R2, ZNF101, SNUPN, HSD11B1L, MIR1279, SUMO1P3, UBL7, LOC100147773, DQX1, POGK, TNFAIP8L2-SCNM1, ABAT, TBX19, EIF3CL,
TRIM3, SCNM1, COX7A2, STOML2, MAPK12, BCL2L13, FLAD1, ARMC6, UBA1, OCEL1, MVB12A, TSTD3P, RAB40B, VPS72, NDUFB11, LOC100652897, MIR1182, TARS2, FAHD2B, PARD6G-AS1, SPC24, USP27X-DT, PARD6G, MIR4442, RAPGEFL1,
OXLD1, PPIEL, REX1BD, LTB4R, TYK2, ZFR2, FLOT1, PCBP1, SNORD55, TMEM117, SNORD48, TFPT, RYR1, ZC3H12B, NPAS1, LOC100132731, LOC100653137, STARD5, SCAMP3, SYP, ATF4, DCXR, GCFC2, RNF157-AS1, IDH1-AS1,
TRIR, ITGA2B, C1QTNF12, MTX1, ZNF414, KRTCAP2, PAIP1, ZNF546, EPN1, GNAT2, CXXC1, SRRM2-AS1, HTRA2, SYT2, TCF7L1, HNRNPA0, CHAC1, SHF, USP27X, MRPL55, A1BG, CATSPERQ, SLC25A6, ASPRV1, WASH2P,
NT5C3B, CARM1, NENF, TLNRD1, LOC100506469, MBD1, CNPPD1, LOC100130691, TARS3, MDH1, LINC01126, MAGED2, SNORA1, SF3B4, AKAP19, AAMP, LOC145783, PPP1R9B, UBA52, ENTREP3, ACBD6, RNF103, ATP5MC1, CLYBL, RTN4RL2,
SNHG11, PLCXD1, IMP3, MRI1, IL16, ZFHX2, DUSP12, EIF3G, IDH2, DHX40, TPPP, CCDC13, CDC37L1, INAFM1, LOC100287290, MSLN, NDUFB7, C6orf163, DEDD, SLC25A35, TMCO6, MIR1254-1, RBX1, LOC100288162, TYW1B,
PRPF31, SCART1, RPL37, RPL37A, CDC37, DRC2, USP21, NDUFA11, GPKOW, CDH23, MAPDA, CCT3, RPL17-C18orf32, ZSCAN29, JMJD4, KCNH3, NEDD8-MDP1, SNORD77, WDR83OS, TSPAN33, USP19, RRM2, IL20RB, ADA, ID2,
LOC100130331, CTAGE7P, PYCR1, JTB, LRRC75B, COPE, NGRN, MAD2L2, ZNF337, ALDH1B1, LCMT2, IMP4, SNORD69, TXNRD2, WDR83, CDADC1, ETV3L, FOXN3, ZNF815P, APOBEC3A, RNF187, MYO9B, PPP1R36, CREB3L2, ARNT,
FAM120A2P, TRMT2A, FAM53B, ZNF136, CDK16, PRELID3A, NEDD8, DRC8, TULP4, BGLAP, SH3BP5L, PCBP1-AS1, PELP1, PCK2, ZNF768, SLC25A15, UROS, PAOX, ATP5PO, UBQLN4, NDUFA3, RPS9, ECT2L, MZT2A, CELSR2,
CDHR2, METTL3, TIMM50, USP2, ZNF700, METTL26, RHOQ, RNF31, MIR3610, FAM168B, RPL17, MIA3, ZNF408, FBXO6, CNOT3, ABHD8, ETV2, PPP2R1A, CCSAP, RPL3, NNAT, ILF2, TM2D3, PYCR2, MIR4453,
MIR647, ZNF732, THAP7, FDXR, ADGRG4, TARBP2, PNPLA2, TLN1, MIR1281, TOGARAM2, SOCS5, ASB16-AS1, THSD1P1, UCK2, SLC9A3-OT1, HSPE1-MOB4, UBXN6, IRF2BP1, HSPB1, PMF1-BGLAP, RCOR3, PRMT5-AS1, MST1, ACTR2, NR2F6,
DOK1, PMF1, ZNF37A, GRK4, NDRG2, TSSK6, PCBP4, NIT1, AK3, EEF2, OSBPL6, ASMTL, SNORA3B, SPMIP4, KRI1, HDDC2, TIPRL, ELMOD3, TCP11L1, BCAT2, COPA, CAMK1, TGFBR3, EFEMP2, YJEFN3,
SF3B1, UBQLN2, ANO8, WDR45, ZNF444, MRPL53, TXNL4A, LRIG1, CCDC71, LOC648987, ATP6AP1L, DYRK2, AMOTL1, RANGRF, KIAA1614, GPATCH4, TRAPPC5, TMEM126A, LYRM9, SNORD63, ATP5PF, TMEM183A, MAP4K2, RSAD1, SLC66A2,
ZNF236, FMNL3, TBC1D25, TTYH2, PCGF1, YIPF2, DYNLT2, ULBP1, UNC45A, HACL2, EXOC3-AS1, LOC100506674, RETREG2, PIK3AP1, CSK, ATF5, XAB2, CCT7, SNORD84, LOC100130093, GFI1, LOC100288152, PLEKHO1, GRAMD1A, CEP72,
SCARB1, ARID3A, APBB3, PXYLP1, HSD17B10, NUBP2, ZNRF2P2, PRMT5, MIF-AS1, CYBC1, FKBP8, PSMD4, ZNF580, ATP5MC2, RBFOX3, HNRNPU, ZCWPW2, FDX2, SCLY, POLR3C, MTRF1L, TBCE, PECR, MAN2B1, CRTC2,
SHISAL2B, TSPYL2, CCDC12, RHBDD3, ASIP, SIRT3, C1orf21, NUDT16L1, RBFA, CUL7, MIF, HAX1, RND2, TMEM237, EPHA4, MAP2K2, NT5DC2, PPAN-P2RY11, ALKBH7, MEIOC, RPP38-DT, ARL13A, FTCD, MSTO1, ASB1,
EDF1, RAPGEF4, SMG7-AS1, IQSEC1, MAPKAPK2, KANK1, SNORD58A, DCAF15, PPOX, TMEM147, CA5BP1, LINC00265, SNORD36B, PLCB1, SNORA7A, LMAN2, MIR1181, RRP1, MRPL4, ZNF517, CRLF1, JOSD2, ADM2, SLC27A1, FAM32A,
NDUFV1, NDUFS5, LYSMD4, KDM5C, LOC150776, CACNA2D2, PPIE, EEF1AKMT2, SNORD75, VPS45, CRTC3, VARS2, MAP1A, PLEKHG4, LOC646903, HES6, TMTC4, HNRNPA3, LOC100289097, AJM1, CCDC142, C17orf100, PI4KAP1, SNHG9, RPS6,
SMTN, NISCH, RPS29, GAS5, ZNF615, ZC3H4, SYNGR1, PRKAB2, RBM14-RBM4, DHRS4L1, BICRA, CCS, PSMB5, PCP2, SDHC, SETDB1, ZNF687, ADAMTS13, MZT2B, LOC286367, FAM8A1, GHDC, BDNF, PI4KAP2, TMEM266,
PPIL2, SNORA25, SPEF1, CATIP, MCOLN1, LOC728743, KRABD3, CHTOP, AURKAP1, SNORD95, PPM1M, IGDCC4, DAP3, GSTM3, NPRL2, SEMA3F, MRPS21, LTAP1, GNAZ, SRP72, ARGLU1, GTPBP6, VMAC, MARS1, GMPPA,
BRWD1, SLC9A3, SUGCT, RIC1, LINC00294, IER3IP1, PCAT6, PIWIL4, EEF1B2, CCDC157, DHPS, MSTO2P, INSRR, GTF3C6, ANKRD10, SP3, ARL8A, SIRT4, MRPL24, HSPE1, ADAM11, FARP2, LOC100130950, EIF1B-AS1, ZNF425,
CDAN1, MIR2277, PTPN18, TSN, ATP5MC3, ZNF771, FAM89A, HSD17B1, SDHAP3, SNORD19, FAAP20, SMG1P1, ZBTB35, DENND5B, APOBEC2, MRPL45P2, RPL13, TRAF5, DHRS4L2, TMEM240, ZNF846, TOMM22, SMG1P5, ANKMY1, ELOF1,
ABCA5, TMEM150A, SNRNP70, UBE2F-SCLY, PI4K2B, BCS1L, DDX1, PRKRA, PLAA, GATAD2A, ASH1L-AS1, SNN, IGFLR1, LINC00652, SNORD51, SCAND1, DSTYK, AARSD1, SNORD5, PPM1B, ESS2, MTX2, TPTE2P5, PKD1, ADI1,
RNF157, MIR600HG, SMARCB1, SMARCA4, CCNB1IP1, BMP8A, TTC31, TAMALIN, KLRG1, DDX17, OTUD1, SNORD58B, GRK3, WDR33, FASTK, DNPH1, CEP68, GNRHR, SHISA4, LOC100506504, GSEC, ZSWIM4, MIAT, FGF7P3, ANKRD16,
LIMCH1, FBXL6, HIC2, SAMD14, ST3GAL4, FLJ38717, CHEK2, DHRS4, XPOT, UXT-AS1, LINC00641, NGDN, KBTBD6, NIPAL2, MIR1304, FTSJ1, ANK1, CCDC107, CYB561D2, APBA3, LRRC74BNL, RASD1, IARS2, KLHDC8B, TTC17,
PQBP1, RPL10A, CHD3, RPL14, ZNF638-IT1, LOC100652925, TMEM81, LRRC24, PCDHB14, LOC554249, ATIC, ANKRD9, RAB1A, SSR2, PMVK, LOC171391, POTEI, MYLK3, YY1AP1, PPAN, ZNF500, LOC100289495, NDUFS1

Gene list: EBC-1
A immortal human cell line cell that has the characteristics: Human lung squamous cell carcinoma cell line. TKG0481(Deposited from Tohoku Univ.). (Cell Line Ontology, CLO_0050039)
